Sheldon-Hall syndrome ORPHA:1147
Homo sapiens, Enrichr library Orphanet Augmented 2021

Set type: genes associated with a disease
Resource: http://www.orphadata.org/

Genes (104):
- ACTA1 (actin alpha 1, skeletal muscle)
- ADAMTSL4 (ADAMTS like 4)
- ADCY4 (adenylate cyclase 4)
- ADHFE1 (alcohol dehydrogenase iron containing 1)
- AMY2B (amylase alpha 2B)
- ART1 (ADP-ribosyltransferase 1)
- ASB10 (ankyrin repeat and SOCS box containing 10)
- ASB5 (ankyrin repeat and SOCS box containing 5)
- BCL6 (BCL6 transcription repressor)
- C10orf71 (chromosome 10 open reading frame 71)
- CACNA1S (calcium voltage-gated channel subunit alpha1 S)
- CACNG1 (calcium voltage-gated channel auxiliary subunit gamma 1)
- CALCOCO1 (calcium binding and coiled-coil domain 1)
- CAPN3 (calpain 3)
- CASQ1 (calsequestrin 1)
- CASQ2 (calsequestrin 2)
- CAV3 (caveolin 3)
- CD248 (CD248 molecule)
- CILP (cartilage intermediate layer protein)
- CKM (creatine kinase, M-type)
- COL5A3 (collagen type V alpha 3 chain)
- CORO6 (coronin 6)
- COX6A2 (cytochrome c oxidase subunit 6A2)
- COX7A1 (cytochrome c oxidase subunit 7A1)
- CSRP3 (cysteine and glycine rich protein 3)
- DES (desmin)
- DHRS7C (dehydrogenase/reductase 7C)
- DYSF (dysferlin)
- EFEMP2 (EGF-like fibulin extracellular matrix protein 2)
- EHBP1L1 (EH domain binding protein 1 like 1)
- FITM1 (fat storage inducing transmembrane protein 1)
- GSN (gelsolin)
- HSPB3 (heat shock protein family B (small) member 3)
- HSPB7 (heat shock protein family B (small) member 7)
- IL11RA (interleukin 11 receptor subunit alpha)
- KLHL30 (kelch like family member 30)
- KLHL40 (kelch like family member 40)
- KLHL41 (kelch like family member 41)
- KY (kyphoscoliosis peptidase)
- LDB3 (LIM domain binding 3)
- LIMS2 (LIM zinc finger domain containing 2)
- LMOD2 (leiomodin 2)
- LRRC30 (leucine rich repeat containing 30)
- MSS51 (MSS51 mitochondrial translational activator)
- MUSTN1 (musculoskeletal, embryonic nuclear protein 1)
- MYBPC2 (myosin binding protein C2)
- MYBPH (myosin binding protein H)
- MYF5 (myogenic factor 5)
- MYF6 (myogenic factor 6)
- MYH1 (myosin heavy chain 1)
- MYH2 (myosin heavy chain 2)
- MYH3 (myosin heavy chain 3)
- MYH7 (myosin heavy chain 7)
- MYH7B (myosin heavy chain 7B)
- MYH8 (myosin heavy chain 8)
- MYL1 (myosin light chain 1)
- MYL11 (myosin light chain 11)
- MYL2 (myosin light chain 2)
- MYL3 (myosin light chain 3)
- MYO18A (myosin XVIIIA)
- MYOD1 (myogenic differentiation 1)
- MYOG (myogenin)
- MYOM1 (myomesin 1)
- MYOZ2 (myozenin 2)
- MYPN (myopalladin)
- NALCN (sodium leak channel, non-selective)
- NEB (nebulin)
- NEXN (nexilin F-actin binding protein)
- NLRP1 (NLR family pyrin domain containing 1)
- PGAM2 (phosphoglycerate mutase 2)
- PI16 (peptidase inhibitor 16)
- PLAC9 (placenta associated 9)
- PLIN4 (perilipin 4)
- PODN (podocan)
- PPP1R3A (protein phosphatase 1 regulatory subunit 3A)
- PRKAG3 (protein kinase AMP-activated non-catalytic subunit gamma 3)
- PTGDS (prostaglandin D2 synthase)
- PYGM (glycogen phosphorylase, muscle associated)
- RAPSN (receptor associated protein of the synapse)
- RPL7P3 (ribosomal protein L7 pseudogene 3)
- RYR1 (ryanodine receptor 1)
- SGCA (sarcoglycan alpha)
- SLC27A1 (solute carrier family 27 member 1)
- SLN (sarcolipin)
- SMPX (small muscle protein X-linked)
- SMTNL1 (smoothelin like 1)
- SMYD1 (SET and MYND domain containing 1)
- SRL (sarcalumenin)
- SRPK3 (SRSF protein kinase 3)
- STAC3 (SH3 and cysteine rich domain 3)
- SVIL (supervillin)
- TAGLN (transgelin)
- TCAP (titin-cap)
- TNNC2 (troponin C2, fast skeletal type)
- TNNI2 (troponin I2, fast skeletal type)
- TNNT3 (troponin T3, fast skeletal type)
- TNXB (tenascin XB)
- TPM2 (tropomyosin 2)
- TTN (titin)
- UCP3 (uncoupling protein 3)
- UNC45B (unc-45 myosin chaperone B)
- VSIR (V-set immunoregulatory receptor)
- XIRP1 (xin actin binding repeat containing 1)
- XIRP2 (xin actin binding repeat containing 2)
